# CLOCK

Organism: Homo sapiens
Source: Enrichr library Transcription Factor PPIs
Set type: proteins that physically interact with the named protein or belong to its complex

Genes (28):
ARNT, BMAL1, BMAL2, CREBBP, CRY1, CRY2, DBP, EP300, EZH2, GSK3B, H3, H4C16, HDAC1, HDAC2, HDAC3, KAT2B, KAT5, PARP1, PER1, PER2, PER3, RARA, RXRA, SIRT1, SIRT3,
SIRT5, TFAP4, TIMELESS
